femoral agenesis/hypoplasia
Homo sapiens, GenCC gene-disease validity submissions

Identifier: MONDO:0016032

Genes (1):
- FGF8 (fibroblast growth factor 8): moderate (autosomal dominant, PanelApp Australia) PMID:34433009
